ATP5O
Homo sapiens, Harmonizome dataset Pathway Commons Protein-Protein Interactions

ATP synthase, H+ transporting, mitochondrial F1 complex, O subunit. The protein encoded by this gene is a component of the F-type ATPase found in the mitochondrial matrix. F-type ATPases are composed of a catalytic core and a membrane proton channel. The encoded protein appears to be part of the connector linking these two components and may be involved in transmission of conformational changes or proton conductance. [provided by RefSeq, Jul 2008] (NCBI Entrez Gene Database, 539)

Link: http://www.ncbi.nlm.nih.gov/gene/539
Set type: interacting protein
Association: protein-protein associations from low-throughput or high-throughput protein-protein interaction data
Measurement: association by data aggregation

Genes (1657):
LRRC59, TNRC6B, FOXC2, SH3RF1, AUH, TTI1, LDHA, CDK4, PRRC2C, HCFC2, OSBPL8, PPA2, OSGEP, CCT6A, EIF3L, SEPTIN7, BICRA, ABCE1, GCDH, TMEM160, PRPF38B, MTX1, PSMA5, HSPBP1, CLEC11A,
NCOA7, HELLS, CYP4Z2P, TIA1, SRSF4, MAST4, PPP2R1A, MRTO4, HSPA4, ILF3, NOP58, ABHD12, ADRB2, MAGED1, ZNF354B, POLR2I, GALK1, AIMP2, IGKC, TUBA4A, PSMD11, COPA, CAVIN3, PYGB, MICU1,
XPO5, P4HB, GTF3C1, NOMO1, FLNC, KIF12, SLC1A3, SUPT16H, ESYT1, AGO2, ANXA5, TUBB3, NCLN, HECTD1, ASPH, ACTN1, PPIP5K2, KRT4, ABCA9, ZBTB40, RPS14, PRDX4, GNPAT, FLG2, MYL12B,
CPSF2, RPL18A, CUL1, MRPS18B, GNB1, DAZAP1, PRR11, PKP1, SNRNP70, RRP12, DKC1, COPB2, GTPBP10, CNP, HSPA1L, SRRT, GRPEL1, TFB2M, DYNC1I2, ITGA5, MFHAS1, PWP1, RBM19, ALDOA, EIF3H,
CIP2A, TNS2, TRABD2A, PRPF39, RPL23A, LSG1, AHCY, TIMM13, PTPN1, LGALS7B, PDIA6, WDR11, ATP5F1C, TENM3, TPH1, MTA1, CDIPT, ATP5PD, PREX2, UNC45A, TUBA1A, SERPINB13, RAB8A, HDLBP, BUB3,
ITGAL, SLC25A6, MAP1A, CLTCL1, DSG1, POLR2H, PRDX5, HSPD1, ACSL3, CTPS1, GOLGA2, PHF5A, SMARCA4, RBFOX2, ARF1, RAP1B, TUFM, TUBB4B, DHRS7, SF3B4, ACSL4, ADNP, CLPP, GABARAPL2, H1-2,
MSN, RAB2A, AP4B1, MRPL40, MAPK1, IL1B, AP1G1, LAS1L, PFKP, BAX, GRSF1, RTN3, LSM6, UBA52, SERPINH1, SERPINB4, COQ8A, GLUD2, ATXN2L, IRAK1, TFG, LMNA, ARF4, PPP1CC, ARPC3,
MIDEAS, NEK9, RBM27, PRKAR2A, ETV6, MIB1, NUP88, GSTP1, RAB7A, TRAP1, FAM117B, SSB, MSH2, SGO2, MYL4, ATP2A2, YARS1, DDX17, TAGLN2, DDX1, MATR3, ATAD3B, SYNGR1, MBD3, FOXK2,
RUVBL2, LGMN, ACACB, KALRN, TSLIG3B, SOX15, LOX, TRMT61A, PTRH2, SAMHD1, RAI14, CSE1L, KHSRP, MLF2, SNX19, EME1, CKAP5, CSNK2B, ALYREF, CNOT1, FLOT1, DDX24, KBTBD6, PGM3, RPL26,
MED4, ALDH2, ITGA4, ANXA3, PRKAB1, UBA1, SACM1L, MYBBP1A, CCT5, RBMXL2, SDF2L1, MYDGF, RANBP6, PGK1, SLC7A5, PDIA4, CFAP91, PPIA, CS, HM13, RANBP1, MYO1B, CPSF1, SRPX, TDG,
LMBR1, TBC1D2B, DDX51, RPS3A, RRP1B, PSMD6, CROCC, OTUD4, RAB11A, DNAJC10, SRSF9, MON2, SRSF5, SENP3, BOLA2, RPS19, CALD1, ADRM1, PIP, RAC1, PPP6R3, KPNA2, RCC1, FLNB, LRRC47,
SPTBN1, LGALS1, PSMA6, ZFP91, CTBP1, TRPM1, IPO8, PHF20, LONP1, UBR4, DACT1, KIF2A, PPP2R2B, TRAFD1, ERLIN2, RPL29, TBL2, PSMC6, HSPA5, NIPSNAP2, PSMC2, RBBP6, TPM3, SRP72, HSP90AA1,
AFDN, CLTC, PLEKHH1, BRWD1, ACO2, NUP107, PDHA1, ACTA1, APRT, SLC25A13, POLR2B, PRDX3, AGL, KRT3, KLF10, H2AC19, TFRC, C19orf53, PRKAR1B, TRMT112, PRDX1, GNB2, NCOR2, CYFIP1, CTSD,
TMEM205, ZNF703, G3BP1, SLC39A7, TUBA1B, RPL35, ARID5B, BCAP31, U2AF2, GLRX3, SEC11C, ACLY, RAB4A, DIP2B, NCOR1, HBA2, TRAK1, HSPE1, CLPX, TPI1, NUP160, SLC25A3, ATP5MF, ACSM3, DDX50,
APMAP, ATP5MK, CPT2, IQGAP3, RTCB, AMPD1, TMPO, SMC6, PIP4P1, SQSTM1, TRIP13, KRT1, CSNK1A1L, ATG7, ZC3H18, DIMT1, UQCRC1, GSK3B, SRP68, YWHAZ, KIF20B, CHEK1, MAP3K1, FIP1L1, YES1,
PRPF19, TRAF6, SRSF3, GNAI3, LDHAL6A, DDX20, SREK1, DDOST, CCDC124, SCAMP3, IRS4, CLCC1, H2BC14, SHE, SNRPF, EIF5A2, SACS, HEXIM1, STOM, GATAD2A, MTDH, EIF3M, ACTA2, MTHFD1, RPL32,
CYCS, DHX58, MTHFD2, EPB41L1, ERO1A, SLC25A33, SYNE1, SNAP29, RAG1, YWHAB, RPL5, GTF3C5, VAMP3, MRPS23, RNF2, QPCTL, RPS25, TNPO2, ALDOC, STBD1, NDUFA5, GABARAP, MSH5, PAFAH1B3, SNRPD2,
STAT1, GEMIN5, RNF213, RUNX1, H2BC3, TF, CAND1, AP3B1, HNRNPC, QARS, INSM1, SMC4, VDAC2, EIF4A1, RPS18, PTOV1, RPL7, KRT2, PSMB2, ZYX, MOGS, CPSF6, GPR158, PYCR2, FH,
SLC25A21, SHMT2, STRAP, RAB5B, EDC4, PCYOX1, MGME1, NOP53, CBFB, POLDIP3, PSMA4, SIPA1L3, CHCHD3, SMAP1, BABAM2, SRSF2, M6PR, STAT2, RPLP2, ACTN4, S100A8, LMNB1, XYLT1, KDELR2, CUL3,
SF3B2, FTSJ3, ALPK3, WDFY3, PKM, NUP133, CALML5, DDX47, GAPDH, B3GNT1, NOMO2, ADAMTS20, EIF2S3, PSMD12, TRAPPC3, CDV3, RAB33B, CNOT4, TUBG1, CDK19, RPL11, MAP4, SNRPC, OPHN1, PTGES3,
RFX7, IARS1, EXOSC5, RPS12, PTPN11, TALDO1, NSUN2, WDR5, U2SURP, RPL14, RPL27A, CLSTN1, KRT24, SERPINB3, ATP1B3, MPG, ACTR2, H2AZ1, STON2, ALDH18A1, RTRAF, KCNG3, PRMT5, VAMP8, RPLP1,
SLC2A1, CNOT11, RAB2B, ZNF106, POLR3A, HNRNPL, TERF2, GLS, CCM2L, NOP56, MAP3K7, NME2P1, LPCAT1, CENPV, FANCD2, TMEM109, MED23, VCL, RPS23, DBN1, RPS26, EIF4B, MIF, DLD, PHF6,
PRMT1, DGAT2L7P, EXOSC9, PCBD1, DES, MUS81, NUCLEOLIN, RAB35, SLC25A11, LMAN2, TOR1AIP1, SRPRB, AP2A1, RDX, H1-1, PDCD6, GYG1, TOMM22, S100A16, PPP2CB, SF3B3, ZNG1F, MED12, KPNB1, LYPLAL1,
DENND3, AGO1, WBP2, ATP2A3, VPS4A, PGRMC2, MED12L, ABCB1, SRI, MYH9, RUNX2, C4A, ANK2, RPL36A, CLN6, PNKD, NUP214, NIF3L1, AURKB, NDUFS2, ACOX1, PDHA2, DOK1, PSMB6, SND1,
SNRPB, ARFGEF2, TRMT6, KRT16, DHX15, PGRMC1, EEF1D, KARS1, RANBP9, PGD, LRRK2, MED16, EIF3E, DNAJC7, RPS27, DLAT, POLR3C, VAPA, TPM4, MAP7D1, PSMC5, SDF4, RAB1B, UBE2S, SART3,
KRT14, NDUFA10, EIF2S2, PHGDH, TMED2, GART, CCAR1, DDX39B, PFN2, TUBB2A, MRGBP, GTPBP4, RPS13, MAGEB10, ST6GALNAC6, EPC1, UTP18, STAU1, DENND6B, PSMA3, RPS20, RPL18, KRT5, HNRNPH1, CCT2,
NUDT21, POLR2A, MUC3A, DNAH8, MRPL48, OXA1L, FRMD3, GSN, CYFIP2, CAMK2G, SLC1A5, VAC14, UIMC1, RFT1, MAX, DYNC1H1, EPDR1, PRG4, DHRS7B, NME1, CCT8, RAD23A, NDUFA8, TAF15, RSL1D1,
MCM2, RAP2B, EIF2S1, CYC1, MTRF1, NDUFS1, SDHA, BABAM1, ARL8A, SRSF11, SRP9, MRPS27, BZW1, EPPK1, SERPINB2, FERMT3, GOLGA7, RBM34, SFXN1, EFTUD2, EIF6, F7, RPTN, SART1, ETV3,
PLS3, PPID, GANAB, PIKFYVE, BPTF, PDLIM4, IGHA1, IGHG2, TFAM, ECH1, FGFBP1, DNAJC11, MACF1, RAB14, PCNA, LYAR, MAPRE1, RPN1, SETX, FLNA, HSP90AB1, KANK2, HSD17B4, S100A7, KYAT3,
PNP, PPP2R5E, HSPA8, MED26, CTTN, MED20, FASN, SCCPDH, ATP5PB, TIPRL, CEP55, PADI2, TMX1, KRT18, SPATA31H1, DDX39A, PLEC, RPL15, NUDC, PUF60, SMYD4, PSPC1, CD44, MCM4, PPP2R3B,
RPL21, SMC3, HSPA9, KLHDC2, CYB5B, GRWD1, HNRNPH2, GTF3C6, PSME3, MLLT11, GIMAP5, HAX1, TECR, ITSN2, TMED10, RPL19, NMD3, ERP44, RPS6, DPM1, TMPRSS11A, DAD1, MTA2, IMMT, TYMS,
RPL17, SLFN5, USP48, PRPF8, PRDX2, UBE2NL, PPP1CB, ANKHD1, CAPZA1, SLC25A22, NAT1, ST13, UQCRFS1, AHNAK2, ERLIN1, NTPCR, POLR2E, COPE, COX6C, AP1G2, SLC25A18, MED27, ATP5PF, RPS17, RDH13,
RPL26L1, SLX1B, RPL7A, TLN1, XRCC5, MOV10, SF3B5, NLRX1, RPL22, FNIP1, FSCN1, DNAJB11, PDIA3, SUCLG2, H1-3, PPIB, RPS4X, PRPF4, SCAP, RBFA, COX4I1, HSP90AA2P, HK2, AFG3L2, USP7,
DIRAS2, ABRAXAS1, NRDC, PSMC3, GCN1, TRIM29, PPP6C, LARS1, MED8, DHX16, PSMB5, DSP, H2AC4, HADHA, VCAM1, SLC25A19, RPS27L, RPS5, AUP1, PRDX6, IMPDH2, TNR, HUWE1, TNFRSF18, RPL4,
DNAJA1, HLA-C, NDUFS4, CNBP, CAVIN1, COPG2, TTLL12, TIMM50, POLD1, RPS16, ALB, ZNF586, RHOC, RO60, AP2M1, AP2B1, KEAP1, SYNCRIP, BAG6, SYNJ2BP, RCC2, DDX5, RPL27, EIF3C, PSMB1,
RPS24, MAIP1, CLIC1, HNRNPF, RAB1A, TUBB2B, YBX1, MACROD1, KMT2A, MYL6, VARS1, TIMM9, FANCI, IL16, COPB1, TBC1D15, ARL8B, ARFGEF1, CIRBP, CSTB, FUBP3, SPAG5, HBG1, MYO18A, FAF2,
HSD17B12, MATN4, TRA2A, AP3M1, NUDT1, ENO1, SSR4, RPL3, PRKCI, ANP32B, FARSB, SNRPG, FLCN, KRT9, PNMA1, CERS1, ALDH8A1, SSRP1, HNRNPAB, KRT82, PLOD3, YAE1, COASY, ZMPSTE24, MCTP2,
AIFM1, LARP1, CPSF7, RHBDD2, ACTG1, TOP2A, FRMPD4, ASNS, KRT6C, ARCN1, PTGS2, SUZ12, RAB5C, CSDE1, SLX4, PTCD3, TIMMDC1, SEC23A, NDUFA13, ACSL1, NUP188, MED25, DDX42, LRP1B, ERP29,
ATF2, SLC37A4, EXOSC1, ILF2, MAP3K5, GNB3, MRPS9, LSM7, VDAC1, RPS29, ANLN, RPS11, STOML2, API5, CDC26, PYCR1, PLK1, CYB5R3, TXNDC5, PICALM, TEX2, PRPH, TMEM214, TBCD, KRT10,
ATP5F1A, CTNND1, PRPF6, CTNNB1, RRM1, MAD2L1, DYNC1LI1, SDHB, BUB1, SUCLG1, EPHX1, UBTF, SLC25A4, RPS28, HIRA, LAGE3, JUP, PABPC4, LDHB, BAG5, S100A9, U2AF1, NEDD4, SMARCA5, KCTD12,
CYP2U1, DYNLRB1, EPB41, HACD3, RPL30, SCFD1, IKBKE, XRN2, CDC42EP1, PDS5B, PI4KA, CHP1, POP4, FN1, TIMM23, KRT17, MYC, LSM2, NDUFAF4, RBM10, PGAM5, HNRNPA1, EIF3A, HIP1, GDPD1,
NPTX2, UBE2C, LIMS1, MYH10, FASTKD1, RTN4, KIDINS220, RAB10, PABPC1, NDUFS7, YAF2, RPLP0, NDUFAF3, TP53, AK2, MDM2, CEPT1, SERBP1, PPT1, GYS1, ACTBL2, XRCC6, HP1BP3, RBM26, CAPZB,
ANXA2, ATP5F1D, PPP2R5C, EPS15L1, TARS1, BRD10, PABPN1, HSPB1, MCF2L2, THOC2, GABRR1, LMAN1, BASP1, EEF1A1, DDX3X, TERF2IP, RAB11FIP5, EMD, GID8, MRTFA, RALGAPA1, FOXRED1, NAIP, TRRAP, ABRA,
EIF3B, COLGALT1, KRT7, PTGES2, AP2S1, DHCR7, PFDN2, C3, AGFG1, NAP1L1, HSPA7, ABCA1, HSPA4L, ANXA1, RPL10, GTF3C4, AHSG, STAT5B, PHB1, TXN, PSMD2, LZTR1, NPM1, NCAPD3, S100A2,
SUB1, IQGAP1, APOBEC3B, SEC61A1, HMGB1, PPIF, CARM1, ATP2B4, H2BC21, ALG1, RAN, GPC6, DUT, EIF5A, IGF2BP1, TNPO1, PFN1, EP400, ARL2, STIP1, FBXW11, TUBB4A, DARS1, TARDBP, EEF1A2,
NAPA, SCRIB, LCN12, USP10, UBC, VCP, MED29, DCD, YME1L1, PRKDC, MED15, CSTF1, SLC25A12, SRSF6, H2BC11, UQCRC2, EMG1, HK1, ACACA, PTBP1, ATP6V1D, RPL13A, SNRPD1, BAHCC1, TTC1,
RAB21, RDH11, SUCLA2, SCO2, VASP, PPP2R1B, RPL31, THRAP3, PELO, NRF1, IGKV1-5, HNRNPD, PRKN, EIF4A3, PGAM1, ZFHX3, EIF3D, HSPH1, MDH2, DNMT1, MRPS2, CACNA1G, ATP5MG, RCN2, MED13L,
EIF3I, ITGA2, TUBB, RPP30, H3-3A, ACAT1, YWHAQ, DDX56, FAM186B, CALU, DHX9, PSMD5, SAMD9L, NXF1, IPO7, SLC3A2, VHL, KRTCAP2, HNRNPM, UFL1, COMT, ACADM, CDK5RAP2, G3BP2, CPT1A,
CLPB, CFL1, TCP1, PES1, ABRAXAS2, EIF4H, NUP98, NONO, CAD, ACTC1, ATM, RAB15, CEP170, RPL13, LSM3, ECSIT, MAGED2, TEX10, NARS2, MICOS13, ACTB, H1-10, ZNF740, RPL36, PLOD2,
EHHADH, CANX, SHANK2, DNAJA2, SPTLC2, MARS1, SF3B1, IGF2BP3, PSMA7, ACOT8, IPO9, CLPTM1, STAT3, ITGB1, VIM, BSG, POF1B, XKRX, CAP1, COX17, NSDHL, PFKL, LIN7C, LAMP1, HADHB,
HYOU1, DUSP15, SEC24C, SMTN, WRNIP1, SMC1A, RAD23B, FBL, ARFGAP1, MCM5, BLVRB, PDCD10, YWHAG, CALCOCO2, NPC1L1, TGM1, CCNC, DDX18, ARG1, CSF1, RPL12, RPN2, FASTKD2, RACK1, RBMX,
DPM3, ARAP1, XPO1, CCT4, SEC61B, CDC5L, SRP14, HNRNPA0, DDX6, EPS15, WASF2, RPS15A, H4C6, FAR1, MDN1, TIAL1, SEPTIN11, SRSF1, EIF1B, GP1BB, STT3A, NAT10, MAT2A, DDX21, CDK2,
EEF1B2, RAD50, RARS1, RPS8, STUB1, PITX2, NUP205, TPP1, KRT13, DDX54, RPL38, MARCKS, TRIM28, HNRNPUL2, FRMD6, ARF5, JUN, S100A11, HSPA1B, RFC3, LETM2, H1-5, USP36, ESD, GMPS,
SSBP1, PPP2CA, GLUD1, OAT, TM9SF4, MED14, ATR, TM9SF2, TNPO3, ARPC4, FOSL2, SSR1, SEC31A, NAV3, ATP1A1, UBL4A, THOC1, TOP1, HNRNPDL, RBM39, SLIRP, NAA38, SNU13, UBE3C, SLC25A5,
DDB1, C18orf32, PCM1, SLC25A10, CALM1, TRIM21, ATXN10, CACYBP, SBNO2, ELOB, CKAP4, KRT6A, MSI2, RPS9, TMEM161A, SNRNP200, LBR, FDFT1, IKBKG, HBZ, WDR77, CHCHD6, MYO1C, LUZP1, RPS7,
NSMAF, EPRS1, TOMM70, KRT8, AARS1, SFPQ, ZC3H15, PSMC1, SGPL1, GFPT1, MRPL43, TMEM131L, CEP57, MYL1, AGPS, VAT1, SKP1, HNRNPUL1, STT3B, NIPSNAP1, HNRNPK, PSMD3, CAPRIN1, CBR3, UBL5,
CAT, CCDC47, VDAC3, SMCHD1, APOE, DHX30, GTF2I, ATG4B, NFIL3, GIGYF1, NACA, PCBP2, RPL23, S100A10, BCKDHA, MUC5AC, GABARAPL1, ALDH3A2, NUP93, IGF2BP2, CD81, POLG, CYP2C8, FUS, KRT77,
EIF3K, EIF3F, DIAPH1, ACSL5, NOP16, RAB39A, CERS2, RPL24, YWHAE, SPTLC1, H2BC13, IGF2R, BRCC3, CTSA, CHD3, TUBB1, EPN1, CRKL, RPS3, MMS19, LETM1, ATAD3A, C1QBP, RAB6A, CLTA,
EXOC8, RCBTB1, HMGA1, RPSA, RPA1, HOXB5, RPL10L, LYPLA1, TPM1, SAR1B, NDUFB4, KRT75, WDR6, CSMD2, FARSA, BRIX1, ACTR3, SLC16A1, GNB1L, GPAT4, CTSH, XPOT, ZZEF1, FKBP4, ACAD9,
SNRPA1, AIFM2, COXFA4, RPRD2, POLR2C, EZR, LBX2, RALY, ANXA7, ZBTB18, NDUFB9, AHNAK, MTREX, SPTAN1, HNRNPH3, HPRT1, HIGD1A, SEH1L, PLA2G4A, VPS35, WDR36, CCT3, RIMS2, YTHDC2, CSNK1A1,
HNRNPA3, PALD1, NBR1, BAG2, NUP155, MYO1D, PCBP1, ACADVL, PSMD13, SNRPD3, AIMP1, IGHM, COX5A, DYNC1LI2, AGPAT1, MCM3, MED17, SEC22B, NOMO3, ATP5F1B, RPS4Y1, SARS1, HSD17B10, RBBP4, TUBA1C,
NOA1, CHD4, MED9, NAA15, CYB5R1, IFIH1, ANXA4, WIPF1, CHAF1B, EIF3G, EEF2, POLDIP2, HEATR1, KIAA0319, RPS10, EEF1E1, DIS3, HOXA10, FOXK1, OBSCN, ECPAS, CTR9, NUP210, RPL28, HNRNPR,
DNAJB1, NPR1, IPO5, HSPA6, RBBP7, ELAVL1, PAICS, LYPLA2, SQOR, HNRNPA2B1, SRM, EEF1G, CYBA, SRSF7, FZR1, ICAM2, YTHDF2, LRPPRC, ZC3H7B, SV2A, ELOC, UBE2N, PPIH, PKP3, AKAP8L,
PHB2, TACSTD2, MED24, PRRC2A, PGAM2, ARID4B, BYSL, RBM14, FANCM, GTF3C3, CALR, MRPL11, HMGB2, RPL6, CCDC85C, CORO1C, TARS2, ESYT2, RPL10A, FKBP8, ACTR1B, ZC3H4, DSC2, SEC24A, GFAP,
PSMD9, CYP51A1, SFN, SSR3, ZNF541, SEC24B, TMED9, WASF1, MAGI1, SNRPE, TMEM33, MED13, PARP1, KHDRBS1, PML, KRT6B, TUBB6, FZD10, MCM6, RPS2, ITGB4, AGK, ENO2, TIMM10, KRT76,
VTN, FUBP1, ATG3, QPCT, FAM162A, PRPF31, DNAJA4, MRPL14, TENM2, WDR45B, EWSR1, PLOD1, ELFN1, SLC25A1, CNTN5, RUVBL1, ERBIN, AJAP1, LGALS3BP, ALDH9A1, CCT7, HSP90B1, POLR1C, RPL8, FAM91A1,
DNAJB12, TAF2, HNRNPU, TPR, RPS21, NDUFS3, PMVK
